Organism: Homo sapiens
Source: Enrichr library Rare Diseases AutoRIF ARCHS4 Predictions
Set type: genes associated with a disease
Resource: https://amp.pharm.mssm.edu/geneshot/

Genes (200):
ACTN1, ADAM9, ADAMTS2, ADGRA2, AEBP1, ANGPTL2, ANO6, ANXA5, APLP2, ARHGAP31, ATRN, BGN, BMP1, C1QB, C1QC, C1QTNF5, C1R, C1S, C2, C4A, CALD1, CAVIN1, CCDC80, CD151, CD248,
CD63, CD81, CDC42BPB, CDC42EP1, CHPF2, CKAP4, CLIC4, CLMP, CNOT12, COL12A1, COL16A1, COL1A1, COL1A2, COL4A2, COL5A1, COL6A1, COL6A2, COPZ2, CRIM1, CRTAP, CTHRC1, CTSK, CYB5R3, CYBRD1, CYFIP1,
CYTH3, DAB2, DDR2, DRAM1, ECE1, EFEMP2, EHD2, EMILIN1, EMP1, ENG, EPAS1, EPB41L2, EPHX1, EVC, EXT1, FAM20C, FBLN2, FBN1, FKBP10, FKBP9, FN1, FNDC3B, FRMD6, FSTL1, GAA,
GAS6, GASK1B, GNG12, GNS, GRINA, GSN, H6PD, HDLBP, HEG1, HSPG2, HTRA1, IGFBP4, IGFBP6, IGFBP7, IL13RA1, IL6ST, ISLR, ITGAV, ITGB1, ITGB5, JCAD, KANK2, KIRREL1, LAMA4, LAMB1,
LAMB2, LAMC1, LAMP1, LGALS1, LMNA, LOX, LOXL1, LOXL2, LRP1, LRP10, LRRC32, LTBP2, MCAM, MGAT1, MGAT4B, MMP14, MMP2, MRC2, MRGPRF, MXRA8, MYH9, MYL9, MYO1C, MYOF, NAGLU,
NBL1, NDST1, NFE2L1, NIBAN2, NID1, NTN4, NUCB1, OAF, OSMR, P4HB, PALM2AKAP2, PARVA, PCOLCE, PDCD1LG2, PDGFRB, PLOD1, PLXNB2, PLXND1, PMP22, PODN, PVR, PXDC1, PXDN, RAB11FIP5, RCN3,
RECK, RHOC, RPS6KA2, RRAS, RRBP1, SASH1, SCARF2, SDF4, SEC61A1, SERPINF1, SERPING1, SERPINH1, SH3PXD2A, SH3RF3, SLC12A4, SLC38A10, SLC39A13, SLC39A7, SLCO2B1, SNX33, SNX9, SORBS3, SPARC, SPHK1, SPSB1,
SRPX, SSC5D, STOM, SURF4, SYDE1, TAGLN, TAOK2, TBC1D2B, TGFBR2, TIMP2, TLN1, TMBIM1, TMEM119, TMEM127, TNFRSF1A, TNS2, TNS3, TPM4, TRAM1, TRAM2, TSPAN4, TSPAN9, TWIST2, VASN, ZCCHC24

Gene list: Doyne honeycomb retinal dystrophy
